Organism: Homo sapiens
Source: ChIP-Atlas target genes
Method: ChIP-seq peaks within 1 kb of the transcription start site, averaged over public experiments; at most 1,000 genes are listed

Genes ranked by mean peak score (1000):
GREB1, TPD52L1, RNF223, BATF, DNPEP, SRI, CASP7, FKBP4, SLC25A24, PDZK1, CCN5, TFF1, FMN1, RBBP8NL, C1QTNF6, ANXA9, ADAMTSL5, PRSS27, CST6, SULT1A4, SULT1A3, TRIQK, ESR1, AMZ1, TIPARP,
KRTAP3-1, BCAS1, EHF, LSMEM1, SEPTIN9, CRKL, FBXL18, NPEPPS, SLC1A5, ALDH3B2, VPS26C, ANKRD2, ACACB, MACC1, ZNG1E, AKAP1, LDAH, TARP, CDH18, DHRS3, CYP1B1, FBP1, UGT2B15, CEP15, GSTP1,
SERPINA1, TTC39A, MICOS10-NBL1, MICOS10, DMRT2, ZNG1C, CCDC88C, FOXA1, RBL2, TTC6, GRHL2, RHOBTB1, SLC7A2, PIK3C2G, BCAR3, RHOH, NFKBIA, ADARB1, ZNG1F, GTSF1L, TPD52L2, ERP27, DOK7, CAPN8, VTCN1,
ZNF24, RGPD6, RGPD5, TLE3, ATP6V0A4, HSH2D, CCNP, RAB5C, MANEAL, MCF2L, SERINC4, KLRF2, MB, SLC25A36, TRAF5, ZNG1B, VWA2, CYFIP2, CFAP45, LAMC1, PCDH1, TTC3, PIGP, KEAP1, SHANK2,
PRSS22, MYZAP, GCOM1, SALL4, EPS8, RNF224, AKAP9, SYT8, RP1, CMTR2, SGK3, TET3, C5AR2, PPFIBP2, UNKL, TMED8, KRT13, SNX10, POU5F1, SLC39A1, IL20, ALDH4A1, BCL3, TJP1, OVOL2,
AHCY, PERCC1, GUCA2B, IGSF9, SCGB1D2, RND1, LATS1, SLC45A4, ARHGEF38, LMCD1, STC2, TFAP2C, CIB3, KRT4, KRT8, TTC39C, TMEM229B, LGALS8, MUC19, HK1, UEVLD, TAS2R13, C18orf63, GUCA2A, NR2F2,
CHN2, SLITRK6, S100A10, PNKD, SCARB1, COMT, FREM2, PLEKHH1, VEPH1, KIAA1217, ASCL4, SMIM31, ISG20, LFNG, MACROD1, TMEM52B, LRRC36, AFF1, VIPR1, RAB26, AGR2, TPD52, SEMA3C, P2RX7, BTG1,
H3-3B, MBNL2, NAB2, BMPR1B, KLHL38, SRGAP1, FRMD4A, S100A16, FOXK1, INPP4B, ZBTB7B, RAB40C, RAD23B, PRUNE1, MINDY1, LY6E, CHPT1, SGMS2, CD300LD-AS1, RHOBTB2, TCIRG1, LRRC52, TMEM9, AGR3, TRIB1,
ADIRF, DECR1, GPRC5A, LRRC15, ERLN, IFRD1, CENPA, FAM107B, STON1, SAXO2, EFL1, RPS6KL1, LIMA1, KRT80, SMARCD2, ERCC1, ZMYND8, RILPL1, CD55, KCTD11, SPRED2, ZNF346, KLHL2, MGP, TMPRSS13,
HSD17B1, KIF21A, SELENBP1, SPTBN4, BLVRB, STON1-GTF2A1L, SLC16A3, ANXA6, CITED2, NAIP, LARP4, TUFT1, CHMP7, NBN, UGT2B11, RGS3, CYP3A43, USP31, CCL15, PTP4A2, PPP2R3A, ATP8A1, SPMIP10, RAPGEF2, GP2,
ARID5B, PGCKA1, CDS1, JPH1, C1QTNF9, FGD3, UNC13D, S100A2, SMAD3, HABP2, PRR15, SSTR2, LAMB3, PABPC4L, LYRM1, FOXJ3, ZNF444, EIF2B5, ZNF185, RFESD, RCOR3, SLC44A2, PLEKHS1, GLUD1, DOP1B,
CORO2A, CAPN9, F7, ADH7, LTBR, ZNG1A, PRRT1B, ELK3, ARHGEF2, TNS1, CABLES2, PLEKHF2, KMT2A, TRIM34, PLCB4, H3-3A, HNMT, TBX2, CATSPER3, RCAN3, PERP, ZBTB37, STX19, ZNRF1, ATP8B1,
GPR176, PUM2, IVL, RIMS1, TFF3, ZNF281, SH3BP4, TMPRSS11F, KMT5C, PRR15L, TMEM210, JUND, COL21A1, SEMA3B, CD46, ARSG, AMOTL2, SAMD12, GRAMD1A, CYP27A1, LPCAT3, SACK1A, DLC1, CRB1, TAL2,
GLYATL1, WWP1, MOB2, NADK, SCNN1A, RPGRIP1, KLF6, PUS10, INIP, CCNG2, ACP3, DMPK, PDE4D, SHCBP1L, FAM110A, OSBPL6, UGT1A6, AVPI1, NT5DC3, DCAF10, HEBP2, MTA3, ANKRD1, ATF3, RIPOR1,
CSK, SELENOP, BHLHE40, LYPD6B, DCUN1D5, LHFPL7, ZNF385B, SVOPL, ADIPOQ, CCDC102B, TBCA, CAMP, REP15, ANGPTL1, DTD2, SERPINA11, CAP2, PIK3C2B, HES1, NFE2L2, IGSF3, ECH1, REXO2, PKP1, BRI3BP,
PCYT1A, KCNG3, EVI2A, TM4SF4, HSPB8, ATP13A5, CLN3, PHF2, AHCYL2, PGAP3, ERBB2, DNAH5, TRAPPC9, HID1, CLDN24, RDH13, NCOA5, SYBU, PALMD, RERG, ZG16B, NFKBIZ, UPF1, SHROOM3, ETV4,
RALGPS2, RASAL1, UGT2B10, ZNF485, ITGB2, DGLUCY, NT5C2, EIF2AK2, RARG, LIMCH1, LAD1, RRAS, MEF2A, TP53INP2, RTN1, FASLG, SLC25A42, ARHGAP24, BDKRB2, SSH3, BFSP1, IKBKG, NFX1, NIPSNAP2, CYP4F11,
ITPRID1, ELF3, PKIB, USP54, MAPK10, EPGN, DDIT4, TOB1, RC3H1, IFNK, IL22RA2, NBR1, CHI3L2, PLIN1, SPIC, MAPRE2, SEC16A, RASGEF1B, IFT38, KCTD3, DMBT1, SYN3, TNIP3, CDYL, HRCT1,
CBLC, CREB3L1, GPR108, SLC29A1, CUEDC1, ARFGEF2, GABRR3, RPS6KA2, OSBP2, ASIC3, EVPL, SKIL, TFEC, TESMIN, HYAL4, ZNF552, ZFYVE28, CXCL9, CFAP99, RAB11A, SYT12, IVNS1ABP, APP, RCAN1, SPPL2A,
ID1, F2, HAT1, KCNJ13, LRATD2, BCL9L, CFAP90, VAV3, PTMA, SLC29A2, ARHGAP32, MDM2, TBC1D22A, CXXC5, PHKG1, ARLN, DEPP1, MTERF2, SLC7A6, ACIN1, SERTAD4, MIOS, RFLNA, UBE2I, FUT4,
FFAR2, HGSNAT, CRISP3, RGS10, RASEF, PDE4DIP, KLF3, PDGFB, PTPRH, FUT5, CROT, HGD, HPN, EQTN, EFHD1, LLGL2, SLC3A1, PEX13, KLHDC2, GPRC5C, TJP2, KAT6B, PPP1R12B, FNIP2, ANKRD28,
TNFRSF12A, DSPP, BEGAIN, LRRC31, RGS22, RBM47, SLC11A2, PLA2G10, TMTC2, KIFBP, PDCD6IP, WIPI1, MYOC, EXPH5, PRRG4, TGFBI, CDKN1B, MGAT5B, FDFT1, KRTAP3-2, SYNE3, MFSD6, ACSS1, MPHOSPH10, MCEE,
PMEPA1, GLUL, ANK3, KCTD15, GPD1L, CDC50A, HEPACAM2, ATP6V1B1, OSBPL2, MROH6, TRIM16L, PKP2, DLG2, RAB30, TST, SYTL5, PTPN14, MTRNR2L2, ENTPD5, BBOF1, NANOGP8, EFR3A, BCL2L13, RABEPK, RFFL,
PROM2, UAP1, SP2, PITPNM1, CD82, MTUS1, RANBP2, CLDN8, CLU, ANXA3, ST3GAL4, SSTR5, ZBTB42, PYROXD2, PLAC1, ALDOA, NQO1, MATCAP2, APOD, SLAIN2, LRFN4, SULT1A1, PDCL3, OSBPL8, GCNT2,
IFT43, SLC66A3, UGT2B28, CXCL8, SPIRE2, LARP1, SEPSECS, BBOX1, YPEL2, ZFP57, PRAME, IPMK, DDX5, KAT6A, MTRNR2L8, EEF1D, RNF213, ESRP1, BRIP1, PLA2G6, CDC42SE1, PMVK, BLNK, NR0B2, MCRIP1,
CRCT1, GPNMB, TCHHL1, DNAJA2, PLPP2, WDR74, FILIP1L, CMSS1, ITGB6, SLC9A8, EPN3, NDUFV2, VPS13D, NPAS1, LRTOMT, CFAP206, DEFB132, ANKRD36C, CTDSP2, IRF2BPL, ATOSA, GSPT1, EEA1, SLC13A1, DSTN,
ANKRD40, FAM3C, PNLIPRP1, IGIP, CNDP1, OR4M2, SKA1, ANLN, RPS6KB2, MAP1LC3B2, KRT23, USP46, TNRC18, ZNF750, DHCR24, ARFGEF3, WBP4, RXRA, ELF1, C9orf152, MYADM, GRB14, SLC19A2, PARD3B, ME3,
TRAF4, H3Y1, VNN3P, ZNF579, URB1, SGPP1, SLC25A16, PLXNB2, USP17L5, USP17L30, USP17L29, USP17L28, USP17L27, USP17L26, USP17L25, USP17L24, HLA-DQA2, IL26, RASA3, NCCRP1, CHD1L, GRB2, C1orf116, LRRC58, SHB,
SLC2A11, LRP10, RAI14, GRHL3, CMYA5, BICDL2, PPP1R13L, POLR1G, KCNK1, HNRNPF, KIFC3, SREBF1, SPAG11B, GOLGA7B, NINJ1, SPTSSB, KPNA7, SEMA3E, MME, DUSP1, HOMEZ, C1orf162, DAGLB, HIF3A, BAIAP2,
LTBP1, AP5B1, TRIM56, ZNF669, IQCE, PLA2G4B, FZD1, NAALADL2, DBI, CDCA7L, C2orf76, EPCAM, PLEKHG7, STING1, RNF19A, MAZ, MTMR4, RBPMS, PLPP4, LIPM, EFS, GABARAPL1, EFCAB10, DUSP8, LNPEP,
EML1, TBC1D9, SMAD4, GSE1, ARHGDIB, RGL2, ARL17B, ARL17A, TXNIP, EHD4, PKD2L2, PLA2G2A, ANKRD36, BLTP3B, TXNDC11, FKBP5, RTKN, SMIM14, BCDIN3D, TACSTD2, HR, SDE2, F13A1, POLR3E, FLOT1,
OR4N4C, FDCSP, B3GNT2, RGS16, CELA2A, FOXP1, SLC2A10, MGST2, FGL1, GSN, TP63, UBR7, MAG, GRHL1, EIF2AK1, ADAP1, MUC5B, TUBB2B, FUT1, GRB7, PLEC, CYTH1, FXYD3, B3GNT6, ITGB1,
HIBADH, VASN, SLC20A1, CIC, SMARCA2, PCYT2, HNRNPD, FAM177B, OBSL1, INHA, IQGAP2, MUCL1, TPBG, SASH1, KRT18, NFATC4, VILL, ATOX1, FSHB, RETREG1, ARRB1, TMEM169, PECR, HRH1, WEE1,
PBX1, MIEN1, FGD4, CTSD, DUSP10, C15orf61, MANSC1, GPSM1, PDE1A, HSPE1-MOB4, HSPE1, HSPD1, CLASP2, ATP6V1G1, CLN8, AEBP2, NMRAL1, HMOX2, UBALD2, SRARP, FAM53B, HOMER2, TRIM37, SEMA4B, MID1,
EPB41L2, CCDC12, TRIM44, DNASE2B, P2RY6, NEDD4L, N4BP2, KRT10, CRIP2, GRAMD1C, ADGRG1, UPK3BL1, CNIH1, MTCL1, GALNT2, NR4A1, GALNT12, ADGRG6, IDH1, TBXA2R, CD9, CCNF, BCAM, TRIL, ZFP36L1,
PLEKHG6, TFDP2, KIF25, XDH, SMIM15, LSM14A, KYAT1, MUC1, FASN, ANKRD22, HCAR1, LDAF1, DNAH3, CD36, SP140L, NFIB, HBP1, ACSL3, DSN1, CHD3, USP32, ECI1, TENT5C, DLGAP4, UGT2B7,
PRKCH, ZNF76, NBPF1, IKBKE, PXMP2, POLE, CATSPERB, OR8G5, WDR24, DCAKD, CASKIN2, ADGRF4, SSBP2, PITX1, MSS51, BSG, ANXA11, IRX3, MED28, TFAP2A, PLOD2, CRYBG2, RIT1, TMC6, CACFD1,
IQCK, GFPT1, CREB5, PTP4A1, TBL1XR1, RNF207, DEGS1, CDH26, POLD4, CYP51A1, YPEL3, ARL4A, BCR, TGIF1, ABCG2, ACOT2, MINDY4B, INAVA, BRINP3, ACER1, TBC1D15, CAB39L, SIAH2, NEDD4, ITPKB,
MAK, NUP107, NWD1, TMEM54, WFDC13, PRR18, KHNYN, CBLN3, ZBTB38, SLC41A3, PRAG1, C11orf86, PRSS23, SEC14L5, SMG7, RDX, PKP4, ARAP2, NEK6, TAGLN2, NCAM2, CORO1B, STRADA, TDRD12, NIPSNAP1,
BMF, TMEM184A, JARID2, PIWIL3, TPRA1, STC1, SSNA1, ANAPC2, PNRC1, KANK2, CYB561, CABLES1, FHDC1, CFLAR, ZNF335, RIOK3, HDAC9, NEBL, TDRD5, TMEM265, GPRIN2, LCOR, RIN2, PIK3R1, DNAH14

Factor: NCOA3 (nuclear receptor coactivator 3)
